GO term: obsolete alpha-amino acid metabolic process
Species: Xenopus tropicalis
Database: Gene Ontology annotations
Description: OBSOLETE. The chemical reactions and pathways involving an alpha-amino acid.
Identifier: GO:1901605
Synonyms: alpha-amino acid metabolism
Aspect: biological process
Evidence codes: IBA biological aspect of ancestor

Genes annotated directly (1):
- aadat (aminoadipate aminotransferase): involved in, IBA
